Organism: Caenorhabditis elegans
Source: WormEnrichr library Coexpression Predicted GO Molecular Function 2018
Set type: genes predicted for the term from their co-expression with genes already linked to it

Genes (115):
anat-1 apc-11 arl-5 arx-7 ash-2 B0336.13 baf-1 brc-1 C04F5.8 C08B6.8 C47B2.2 C47G2.3 C48B6.2 C49H3.3 cdc-73 cfim-1 chk-1 cks-1 cpf-2 crn-1 csn-5 cyn-10 cyn-11 cyn-12 dhfr-1
dlc-1 dpy-30 dscc-1 eif-6 elof-1 emg-1 evl-18 exos-3 F10E9.4 F26D11.1 F45H10.2 F54E7.9 fkb-2 frg-1 garr-1 gut-2 his-72 hmg-5 htz-1 lin-54 lsm-1 lsm-3 lsm-4 lsm-5 lsy-22
M106.7 mdt-10 mdt-18 mdt-20 mog-2 mxl-1 nap-1 ned-8 nfyb-1 nstp-1 nxt-1 orc-2 otub-1 pmlr-1 pola-1 popl-4 pot-1 psf-1 psf-2 ran-1 rbm-22 rbx-1 rfc-3 rnp-2 rnp-3
rnp-4 rpa-2 rpb-10 rpb-11 rpb-12 rpb-5 rpb-6 rpb-7 rpb-8 rpb-9 rpoa-49 rsp-2 rsp-4 rsp-6 saps-1 ska-1 snr-1 snr-3 snr-5 snr-7 snrp-3 snu-13 ssup-72 sut-6 T07F10.3
T13F2.2 taf-11.3 taf-13 tbb-2 thoc-5 tipn-1 ubc-16 ubc-18 ubc-9 W09C3.4 Y39B6A.3 Y48A6B.3 Y54E10A.10 Y57G11C.33 ZK795.3

Gene set: RNA polymerase I activity (GO:0001054)
